microRNA set: inner mitochondrial membrane organization
Species: Homo sapiens
Database: miEAA, miRPathDB GO Biological process mature

microRNAs (2):
- hsa-miR-125a-5p
- hsa-miR-3146
